microRNA set: Ppme1
Species: Mus musculus
Database: miEAA, NPInter mature

microRNAs (13):
mmu-miR-6539, mmu-miR-27a-3p, mmu-miR-128-3p, mmu-miR-1946a, mmu-miR-671-3p, mmu-miR-421-3p, mmu-miR-186-3p, mmu-miR-101b-3p, mmu-miR-335-3p, mmu-miR-1970, mmu-miR-101a-3p, mmu-miR-27b-3p, mmu-miR-1958
